# Teratoma

Organism: Homo sapiens
Source: Human Phenotype Ontology gene annotations

The presence of a teratoma.

Genes with this phenotype in their diseases (5):
- BCL10 (BCL10 immune signaling adaptor): Testicular Germ Cell Tumor (OMIM:273300)
- FGFR3 (fibroblast growth factor receptor 3): Testicular Germ Cell Tumor (OMIM:273300)
- KIT (KIT proto-oncogene, receptor tyrosine kinase): Testicular Germ Cell Tumor (OMIM:273300)
- SETBP1 (SET binding protein 1): Schinzel-Giedion midface retraction syndrome (OMIM:269150); Schinzel-Giedion syndrome (ORPHA:798, occasional)
- STK11 (serine/threonine kinase 11): Testicular Germ Cell Tumor (OMIM:273300)

Further genes annotated to more specific terms (7):
PRKAR1A MNX1 MSH3 PSMD12 APC2 NSD1 PDE11A

Identifier: HP:0009792
Parent terms: is a Embryonal neoplasm; is a Germ cell neoplasia
Child terms with annotated genes: Ovarian teratoma (4); Sacrococcygeal teratoma (4)
